Organism: Homo sapiens
Source: Enrichr library Enrichr Users Contributed Lists 2020
Set type: gene lists contributed by users
Resource: https://maayanlab.cloud/Enrichr

Genes (136):
TMEM165 IPO7 TAOK3 AP3B1 ACYP1 HNRNPA1 FHL1 AS3MT FABP5P3 NT5C2 RASA1 DNPEP ECM1 DSP NMT1 BASP1 PDIA5 FKBP8 ADK SEC61G FGB NPEPPS NAT10 ARFIP1 SCPEP1
BSG TAP2 ZMPSTE24 FGA TIMP3 HNRNPA1L2 RPL19 KATNAL2 PITRM1 PYGB LRG1 GFM2 NT5C HINT1 CALD1 CHCHD6 HIBCH ISOC1 SNRPA NBEAL2 PABPN1 KATNBL1 AVIL CPT2 MPI
DOCK2 ITGA2 DERL1 PPM1B RPS5 ABCF1 RBBP4 DOK2 QDPR AHNAK2 PTPN12 SAE1 BCL2L1 ITIH4 PCCB OPA1 EIF5 STK4 DNAH3 PIP4K2A CORO7 TOMM34 PLIN2 MTX2 FABP5
ANXA11 PRKAR2B BRCC3 GNAQ RBX1 KRT14 ANO6 PLAA SPR STX7 ARL8A AZGP1 EIF4B SNRPD2 HNRNPA1L3 ITGB1 PMPCA EIF6 TMSB10 RASA3 CDC50A IDE GCLC PYGM ANP32B
NDUFA3 STXBP5 HNRNPUL2 NT5C3A MTDH MFGE8 CLU PDHX PFDN4 SMIM1 TIMCC ACSL4 TXN2 CHMP6 EMD CUL2 MTMR10 ALYREF RPS27L TIMM44 DYNLRB1 VCL CMTM4 TOMM22 AP2A2
THOP1 STXBP3 WASF2 NDUFA9 GOLIM4 SNRPB2 CLEC1B PDXK HNRNPR PIK3CB CPT1A

Gene list: plts-wt 2 only, 3 only, common 2+3 only
